Organism: Homo sapiens
Source: miEAA, GO Annotations indirect mature

microRNAs (236):
hsa-let-7a-5p, hsa-let-7b-5p, hsa-let-7c-5p, hsa-let-7i-3p, hsa-miR-1-3p, hsa-miR-100-5p, hsa-miR-1197, hsa-miR-1200, hsa-miR-1238-3p, hsa-miR-124-3p, hsa-miR-1249-5p, hsa-miR-125b-2-3p, hsa-miR-127-5p, hsa-miR-1275, hsa-miR-1290, hsa-miR-1295a, hsa-miR-1303, hsa-miR-1307-3p, hsa-miR-1321, hsa-miR-138-2-3p, hsa-miR-145-5p, hsa-miR-149-3p, hsa-miR-150-5p, hsa-miR-16-5p, hsa-miR-181a-2-3p,
hsa-miR-1908-5p, hsa-miR-191-3p, hsa-miR-1914-3p, hsa-miR-192-3p, hsa-miR-196a-5p, hsa-miR-19a-3p, hsa-miR-19b-3p, hsa-miR-2116-3p, hsa-miR-216a-5p, hsa-miR-218-5p, hsa-miR-221-3p, hsa-miR-222-3p, hsa-miR-24-3p, hsa-miR-28-5p, hsa-miR-30c-2-3p, hsa-miR-3126-5p, hsa-miR-3139, hsa-miR-3151-3p, hsa-miR-3155a, hsa-miR-3155b, hsa-miR-3156-3p, hsa-miR-3160-3p, hsa-miR-3163, hsa-miR-3176, hsa-miR-3180-5p,
hsa-miR-3184-5p, hsa-miR-3191-3p, hsa-miR-3194-5p, hsa-miR-320a-3p, hsa-miR-324-5p, hsa-miR-326, hsa-miR-329-3p, hsa-miR-329-5p, hsa-miR-33a-3p, hsa-miR-33a-5p, hsa-miR-33b-5p, hsa-miR-346, hsa-miR-3529-3p, hsa-miR-3611, hsa-miR-3613-3p, hsa-miR-362-3p, hsa-miR-3622a-3p, hsa-miR-3622b-3p, hsa-miR-3662, hsa-miR-3664-3p, hsa-miR-3680-3p, hsa-miR-3689d, hsa-miR-3692-3p, hsa-miR-374a-5p, hsa-miR-378a-3p,
hsa-miR-382-3p, hsa-miR-3912-3p, hsa-miR-3934-3p, hsa-miR-3937, hsa-miR-3973, hsa-miR-412-3p, hsa-miR-423-5p, hsa-miR-4258, hsa-miR-4260, hsa-miR-4282, hsa-miR-4283, hsa-miR-4289, hsa-miR-4301, hsa-miR-432-3p, hsa-miR-4324, hsa-miR-4328, hsa-miR-4434, hsa-miR-4436b-5p, hsa-miR-4437, hsa-miR-4446-3p, hsa-miR-4457, hsa-miR-4464, hsa-miR-4477a, hsa-miR-450a-2-3p, hsa-miR-450b-5p,
hsa-miR-4510, hsa-miR-4516, hsa-miR-4525, hsa-miR-4531, hsa-miR-455-3p, hsa-miR-4640-5p, hsa-miR-4665-5p, hsa-miR-4685-5p, hsa-miR-4687-5p, hsa-miR-4688, hsa-miR-4698, hsa-miR-4699-5p, hsa-miR-4706, hsa-miR-4710, hsa-miR-4713-5p, hsa-miR-4716-3p, hsa-miR-4723-5p, hsa-miR-4726-5p, hsa-miR-4728-5p, hsa-miR-4739, hsa-miR-4748, hsa-miR-4749-5p, hsa-miR-4756-5p, hsa-miR-4779, hsa-miR-4781-5p,
hsa-miR-484, hsa-miR-486-3p, hsa-miR-493-3p, hsa-miR-493-5p, hsa-miR-5010-5p, hsa-miR-506-3p, hsa-miR-507, hsa-miR-5090, hsa-miR-513b-5p, hsa-miR-5194, hsa-miR-5195-3p, hsa-miR-520g-3p, hsa-miR-520h, hsa-miR-524-3p, hsa-miR-525-3p, hsa-miR-532-3p, hsa-miR-542-5p, hsa-miR-544a, hsa-miR-544b, hsa-miR-548aa, hsa-miR-548ac, hsa-miR-548ap-3p, hsa-miR-548bb-3p, hsa-miR-548d-3p, hsa-miR-548h-3p,
hsa-miR-548l, hsa-miR-548n, hsa-miR-548t-3p, hsa-miR-548z, hsa-miR-557, hsa-miR-5572, hsa-miR-568, hsa-miR-5681a, hsa-miR-5697, hsa-miR-5698, hsa-miR-5701, hsa-miR-5702, hsa-miR-5703, hsa-miR-605-5p, hsa-miR-6127, hsa-miR-6129, hsa-miR-6130, hsa-miR-6133, hsa-miR-626, hsa-miR-644a, hsa-miR-6507-3p, hsa-miR-6509-3p, hsa-miR-6510-3p, hsa-miR-663a, hsa-miR-665,
hsa-miR-670-3p, hsa-miR-6730-3p, hsa-miR-6731-5p, hsa-miR-6734-5p, hsa-miR-6738-3p, hsa-miR-6738-5p, hsa-miR-6743-5p, hsa-miR-6746-5p, hsa-miR-6751-5p, hsa-miR-6762-3p, hsa-miR-6768-5p, hsa-miR-6772-5p, hsa-miR-6775-5p, hsa-miR-6780a-3p, hsa-miR-6785-5p, hsa-miR-6787-5p, hsa-miR-6794-5p, hsa-miR-6797-5p, hsa-miR-6799-5p, hsa-miR-6802-5p, hsa-miR-6803-5p, hsa-miR-6815-5p, hsa-miR-6823-5p, hsa-miR-6825-5p, hsa-miR-6829-5p,
hsa-miR-6834-5p, hsa-miR-6837-5p, hsa-miR-6846-5p, hsa-miR-6848-5p, hsa-miR-6851-5p, hsa-miR-6865-5p, hsa-miR-6870-3p, hsa-miR-6870-5p, hsa-miR-6872-3p, hsa-miR-6875-5p, hsa-miR-6876-3p, hsa-miR-6880-5p, hsa-miR-6881-3p, hsa-miR-6883-5p, hsa-miR-6888-5p, hsa-miR-6895-5p, hsa-miR-7-1-3p, hsa-miR-7-2-3p, hsa-miR-708-5p, hsa-miR-7106-3p, hsa-miR-7109-5p, hsa-miR-7111-5p, hsa-miR-7113-5p, hsa-miR-744-5p, hsa-miR-7854-3p,
hsa-miR-7977, hsa-miR-8063, hsa-miR-8085, hsa-miR-8485, hsa-miR-873-5p, hsa-miR-877-3p, hsa-miR-888-3p, hsa-miR-92a-3p, hsa-miR-92b-5p, hsa-miR-93-3p, hsa-miR-937-5p

microRNA set: postsynaptic actin cytoskeleton organization (GO:0098974)
